# dendritic branch

Organism: Homo sapiens
Source: Gene Ontology annotations
Aspect: cellular component
Evidence codes: IDA direct assay; ISS sequence or structural similarity

A dendrite arising from another dendrite.

Genes annotated directly (2):
- MAP2 (microtubule associated protein 2): located in, ISS (part of Purkinje cell; part of cerebellum)
- MAP1A (microtubule associated protein 1A): located in, ISS (part of cerebellar neuron; existence overlaps neuron development)

Complexes and other annotated entities (1):
- Amyloid-beta protein 42 oligomeric complex: colocalizes with, IDA (part of hippocampal neuron; part of glutamatergic synapse) PMID:17251419; IDA (part of hippocampal neuron) PMID:17308309

Identifier: GO:0044307
Synonyms: dendrite branch
Parent terms: is a dendrite
